GO term: diadenylate cyclase activity
Species: Danio rerio
Database: Gene Ontology annotations
Description: Catalysis of the reaction: 2 ATP = 3',3'-c-di-AMP + 2 diphosphate.
Identifier: GO:0106408
Synonyms: cyclic-di-AMP synthase
Parent terms: is a nucleotidyltransferase activity
Aspect: molecular function
Evidence codes: IEA electronic annotation

Genes annotated directly (1):
- adcy7 (adenylate cyclase 7): enables, IEA
